Organism: Gallus gallus
Source: Gene Ontology annotations
Aspect: biological process
Evidence codes: IEA electronic annotation

Genes annotated directly (1):
- FBLN5 (fibulin 5): involved in, IEA

GO term: intramembranous bone growth
The increase in size or mass of an intramembranous bone that contributes to the shaping of the bone.
Identifier: GO:0098867
Parent terms: is a bone growth
